# pseudohypoparathyroidism

Organism: Xenopus laevis
Source: Alliance of Genome Resources disease annotations
Evidence codes: IEA electronic annotation

A metal metabolism disorder that is characterized by end-organ resistance to parathyroid hormone and/or a constellation of symptoms collectively termed Albright’s hereditary osteodystrophy, which include shortening and widening of long bones located in the hand or located in the foot along with short stature, obesity, and rounded face.

Associated genes (2):
- gnas.S (GNAS complex locus S homeolog): implicated via orthology, IEA based on GNAS (Hsa)
- gnas.L (GNAS complex locus L homeolog): implicated via orthology, IEA based on GNAS (Hsa)

Further genes annotated to more specific terms (2):
- stx16.L (syntaxin 16 L homeolog)
- stx16.S (syntaxin 16 S homeolog)

Identifier: DOID:4184
Synonyms: PHP
Parent terms: is a calcium metabolism disease; is a metal metabolism disorder; is a Metabolic Bone Diseases
Child terms with annotated genes: pseudohypoparathyroidism type 1C (2); pseudohypoparathyroidism type 1A (2); pseudohypoparathyroidism type 1B (4); pseudopseudohypoparathyroidism (2)
